Organism: Bos taurus
Source: Gene Ontology annotations
Aspect: biological process
Evidence codes: IEA electronic annotation

Genes annotated directly (1):
- CLPTM1 (CLPTM1 regulator of GABA type A receptor forward trafficking): involved in, IEA

Further genes annotated to more specific terms (8):
VNN1, TMEM131L, IHH, ZC3H8, RASGRP1, SHH, BMP4, FOXJ1

GO term: regulation of T cell differentiation in thymus
Any process that modulates the frequency, rate or extent of T cell differentiation in the thymus.
Identifier: GO:0033081
Synonyms: regulation of thymic T cell differentiation; regulation of thymocyte cell differentiation; regulation of thymocyte differentiation
Parent terms: is a regulation of T cell differentiation
Regulates: regulates T cell differentiation in thymus
Child terms with annotated genes: negative regulation of T cell differentiation in thymus (5); positive regulation of T cell differentiation in thymus (4)
